# mRNA splicing variant

Organism: Caenorhabditis elegans
Source: WormBase phenotype annotations

Variations in the processes regulating the excision of intervening introns from the primary mRNA transcript, compared to control.

Genes whose perturbation gives this phenotype (8):
- asd-2 (K Homology domain-containing protein;RNA-binding protein asd-2): (RNAi) WBPaper00040713
- ire-1 (Serine/threonine-protein kinase;non-specific serine/threonine protein kinase): (allele) WBPaper00005044; (allele) WBPaper00037064
- mlt-10 (Molting protein mlt-10): (allele) WBPaper00036066
- pept-1 (Peptide transporter family 1): (allele) WBPaper00045460
- prp-8 (Pre-mRNA-splicing factor 8 homolog): (allele) WBPaper00032287
- smn-1 (Tudor domain-containing protein): (RNAi) WBPaper00046110
- T14B4.19 (Tantalus domain-containing protein): (allele) WBPaper00038354
- xbp-1 (X-box-binding protein 1): (allele) WBPaper00040453

Identifier: WBPhenotype:0001834
Parent terms: is a RNA processing variant; is a RNA metabolism variant
